# RARB (retinoic acid receptor beta)

Organism: Homo sapiens
Source: ChEA3 tissue library, urinary
Content: genes co-expressed with the factor in samples of this tissue

Co-expressed genes (300):
FMOD, C14orf132, HTR2B, PKD2, MOXD1, IGFBP5, CYP1B1, PDGFRA, PRSS35, EDNRB, CAMK1G, LTBP1, PLXNA4, ELF5, DPT, COL4A4, LGI2, ANGPT1, DAAM2, KCNK2, LDB2, ADH1B, PRELP, BGN, OLFML1,
S1PR3, OLFML3, PTGS1, GNA14, SLC7A10, ITGA9, LIX1, TMEM119, CBLN4, SLC14A2, SCARA3, CNTN1, CNTN4, GUCY1A1, RNF144A, RANBP3L, LPIN2, ATRNL1, PCDH18, DDR2, AFAP1L2, COL14A1, FBLN5, PDGFRB, AGTR2,
RECK, ISLR, CCN4, FXYD4, DISP1, KCNS2, DEFB132, TIMP3, LUM, EDN3, STON1, MFAP4, NPY1R, LOXL4, TGFBR3, SETBP1, CA8, AGTR1, ALX1, GAB1, A2M, FAT4, AQP2, MATN2, CD302,
SLC6A12, MAGEE2, RAPGEF5, CAPN6, CXCL12, MGP, BMPR1B, SHISA3, RERG, RASL11B, CDH11, TMX4, OLFM1, TCF21, CHL1, TSC22D1, TNC, TRIB2, EDNRA, SEPTIN11, FGL2, HPSE2, TRIL, MTMR9LP, HEPH,
EMCN, SLC4A11, COL21A1, COL4A3, PDE8B, DCN, ASPN, PDE3A, POLR2M, RGL1, ADGRA2, SESN3, GNG2, HIP1, LRRC17, KCNK3, FKBP7, ALDH1A2, CSRNP3, USP53, THSD7A, SENP7, PCDHGA2, SPON1, APBB2,
PLEKHH2, RCBTB2, ITGA1, PCOLCE, ST6GALNAC3, C1QTNF7, KANK4, CD34, EXTL1, ARMCX2, MYH10, ADGRL3, KIDINS220, GLT8D2, PEG3, DEFB127, KCNMB2, DEFB125, FILIP1L, KCNT2, POU3F4, CLK1, AC240274.1, ST6GAL2, SCN7A,
PLA2G4A, SMIM3, PARD3B, CPED1, ARLN, MEIS1, FBXL7, PRDM11, SULT1E1, RNF150, RP5-1052I5.2, CPE, ELN, PFKFB3, RP11-231C18.3, CLU, CNTN5, TCF12, FZD1, MYLKP1, SYT1, MST1P2, ARHGAP42, LBH, PTPRG,
TMTC1, PROM1, TRAK2, SNRK, SOCS5, AFF3, ADAM22, TEK, SELP, ADGRL2, TTC14, DIXDC1, RDH10, TNS2, NCOA1, PRKAR2B, ANGPTL2, ZEB2, HPGDS, NAP1L5, IFT80, UNC93A, STAM2, PREPL, PDZRN3,
NID1, CTDSP2, ATF2, EXTL2, ERBB4, LIFR, ZCCHC24, RBMS3, MYLK, ADD3, DOC2B, COBLL1, TNS3, EYA4, BACE1, AGFG2, EPM2AIP1, GPX7, WDR19, NR2F2, SASH1, SYT11, CRBN, OTULINL, NRIP2,
ACP3, GALC, PARM1, YPEL5, NXPE2, HSPA2, ANGPTL1, GPRC5B, GPRASP1, CTSO, HEYL, KCNJ8, TRAM1L1, NPNT, NCAM1, NREP, CC2D2A, OGN, CFAP91, TIA1, CEP68, ARMCX1, GPC3, ZNF627, CADPS2,
PTN, SH3BGRL, KANSL1L, P2RY12, CYBRD1, EDDM3A, MYOC, KCTD12, SMOC2, RASSF9, MAP10, SULT1C4, CDC42BPA, FREM1, FAM197Y4, SLC38A11, NPR2, CRYZP2, SDC2, BMF, ROBO2, ECM2, VAV3, SEPTIN2, SLIT3,
RYBP, FLRT2, FXYD6, MOB1B, PALLD, OR5K2, APLNR, LZTFL1, DCHS1, DACT1, TRO, B3GALT2, FZD4, POSTN, CERKL, KIFAP3, SERPINI1, DACH1, HNRNPLL, NAALAD2, STAG1, TLR5, CDC14A, PLAGL1, PARVA
